Organism: Homo sapiens
Source: ChEA3 tissue library, skin
Content: genes co-expressed with the factor in samples of this tissue

Co-expressed genes (300):
CAPRIN1, BPNT2, TRIP12, ARCN1, EIF4G2, PTPN11, OTUD4, LSM12P1, NUP153, GSPT1, SH3GLB1, KIF2A, AKAP11, STAG1, YME1L1, MTDH, PICALM, QSER1, IPO7, ASCC3, UBQLN1, TPM4, NKRF, CNOT1, AC021106.1,
ATP2A2, C5orf34, SETD7, TPR, ARHGAP21, NUCLEOLIN, DHX9, UGGT1, ANO6, AFF4, HIVEP2, KLHL11, TASOR2, CLTC, TTC13, NCKAP1, WDR82, PDS5A, ARHGAP35, DPY19L1, PATL1, RLIM, PAK2, AHCTF1, UBA5,
KTN1, ZCCHC14, HUWE1, DDX6, RBBP8, SERBP1P5, CKAP5, ATP13A3, FMNL2, MSN, RC3H2, AC125634.1, MT1CP, YAP1, ETF1, RACGAP1, VIRMA, NOL7, YWHAG, PPP3R1, CHD8, EXOC5, NRAS, KDM1B, FAM120A,
CLIC4, RCOR1, ZNF833P, TMEM181, PIK3C2A, ACTR2, TRIM62, PCDHB7, RANBP2, MED1, CCNYL1, TOP2A, DDX21, FAT1, AP1G1, ACSL4, UBE3C, IL13RA1, KIF5B, CDCA2, EIF3A, RAD51L3-RFFL, ECPAS, BLTP2, DDI2,
CTD-2313N18.7, RP11-597K23.1, GTF2I, WAPL, USP24, FBXO30, TPM3, RAP1A, JAK1, CYCSP29, TOPBP1, KRT8P15, PLPP7, WASHC5, TMEM131, CH17-232I21.1, TCF20, TOP2B, PHF3, SMARCC1, IPO5, PLA2G4A, SP1, SYNCRIP, RAPH1,
PGPEP1L, NUP88, ESYT2, PARP4, TNKS2, HIGD1AP11, MAPKAP1, SMC1A, PPP1R3F, STRN, FAM20B, WNK1, CEP128, CDC27, CSE1L, ITGAV, NUP98, RAB23, UHMK1, URI1, PIP5K1A, TEAD1, KIRREL1, YWHAQ, LAMC1,
CCDC47, PPM1AP1, MED14, ATRN, NIPAL2, AGFG1, TMED7-TICAM2, EP300, MTREX, ICE1, KPNB1, TAOK1, PAPOLA, C2CD2, STK39, AC110602.1, ZFYVE9, TNPO1, MBNL3, CBL, RP1-200G19.1, BTF3P2, ANAPC1, NUP214, CAMSAP2,
DYNC1H1, SCRN1, ACACA, CHST3, MAP4K4, CSDE1, ERCC6L, RP5-905H7.7, RBAK, ANLN, HSPA8, GBF1, PANX1, MEF2A, HIPK2, UTP3, UBE2HP1, OPA1, PRPF8, ALCAM, TGFBR2, FBXW11, MYO1B, AMER1, PTBP3,
PRRC2C, TRIM44, AIG1P1, NCAPG, HMMR, GEMIN5, LARS2, SERBP1, OR2C3, ARHGEF12, MPZL1, NCAPD3, ZDHHC5, CBX1, CDK12, MASTL, SUPT6H, LATS1, XPO4, AC108463.2, CAND1, SPEN, NIPBL, MTOR, SETD5,
PAFAH1B1, N4BP1, AP2B1, EXT2, NRIP1, MCL1, SIK3, SETD2, TOR1AIP1, HIF1A, ZNF609, OGFRL1, RFC1, TFRC, NT5E, SLK, LRRC8C, ITGB1, HSPA9, SERINC1, ATAD2, TRAPPC10, ATP11B, API5, ITPKA,
SOS1, SLC9B2, RPL6, HNRNPU, METAP2, HSPD1, HEATR1, ARHGAP19, SLC41A1, UBE2H, PCDHGB7, MICAL2, HSPA4, RALGAPB, XPO7, CAPN2, FAM168B, CCT2, TSR1, RP11-17P16.2, NIPA2, MFN2, LHFPL2, ARPP19, ANTXR2,
KLHL15, PLK4, NAA50, RP11-64C12.7, USP25, GPR107, DICER1, OCRL, ARHGAP32, TOMM70, BLTP3B, RBM27, USO1, POM121, AIDA, LMBR1, VCP, PPP1CC, RFWD3, TSLIG3A, ECHDC3, LNPEP, RASSF8, RP11-603J24.9, NFKB1

Transcription factor: ZNF41 (zinc finger protein 41)
